# SFTPC

Organism: Homo sapiens
Source: Harmonizome dataset Pathway Commons Protein-Protein Interactions
Set type: interacting protein
Association: protein-protein associations from low-throughput or high-throughput protein-protein interaction data
Measurement: association by data aggregation

surfactant protein C. This gene encodes the pulmonary-associated surfactant protein C (SPC), an extremely hydrophobic surfactant protein essential for lung function and homeostasis after birth. Pulmonary surfactant is a surface-active lipoprotein complex composed of 90% lipids and 10% proteins which include plasma proteins and apolipoproteins SPA, SPB, SPC and SPD. The surfactant is secreted by the alveolar cells of the lung and maintains the stability of pulmonary tissue by reducing the surface tension of fluids that coat the lung. Multiple mutations in this gene have been identified, which cause pulmonary surfactant metabolism dysfunction type 2, also called pulmonary alveolar proteinosis due to surfactant protein C deficiency, and are associated with interstitial lung disease in older infants, children, and adults. Alternatively spliced transcript variants encoding different protein isoforms have been identified.[provided by RefSeq, Feb 2010] (NCBI Entrez Gene Database, 6440)

Genes (9):
- WWP1 (WW domain containing E3 ubiquitin protein ligase 1)
- TMEM67 (transmembrane protein 67)
- HSPA5 (heat shock protein family A (Hsp70) member 5)
- NEDD4 (NEDD4 E3 ubiquitin protein ligase)
- WWP2 (WW domain containing E3 ubiquitin protein ligase 2)
- PQBP1 (polyglutamine binding protein 1)
- DNAJB9 (DnaJ heat shock protein family (Hsp40) member B9)
- VCP (valosin containing protein)
- DNAJC10 (DnaJ heat shock protein family (Hsp40) member C10)

Link: http://www.ncbi.nlm.nih.gov/gene/6440
